# vitamin transmembrane transporter activity

Organism: Canis lupus familiaris
Source: Gene Ontology annotations
Aspect: molecular function
Evidence codes: IEA electronic annotation

Enables the transfer of a vitamin from one side of a membrane to the other.

Genes annotated directly: enables, IEA (6):
GC, LOC486151, SLC19A1, SLC19A2, SLC19A4, SLC5A6

Further genes annotated to more specific terms (20):
- ABCG2 (ATP binding cassette subfamily G member 2)
- LOC102151424
- LOC119869278 (lysosomal cobalamin transporter ABCD4)
- RBP4 (retinol binding protein 4)
- RTBDN (retbindin)
- SLC22A1 (solute carrier family 22 member 1)
- SLC22A14 (solute carrier family 22 member 14)
- SLC22A2 (solute carrier family 22 member 2)
- SLC23A1 (solute carrier family 23 member 1)
- SLC25A19 (solute carrier family 25 member 19)
- SLC2A1 (solute carrier family 2 member 1)
- SLC2A10 (solute carrier family 2 member 10)
- SLC2A2 (solute carrier family 2 member 2)
- SLC2A8 (solute carrier family 2 member 8)
- SLC44A4 (solute carrier family 44 member 4)
- SLC46A1 (solute carrier family 46 member 1)
- SLC47A1 (solute carrier family 47 member 1)
- SLC52A2 (solute carrier family 52 member 2)
- SLC52A3 (solute carrier family 52 member 3)
- STRA6 (signaling receptor and transporter of retinol STRA6)

Identifier: GO:0090482
Parent terms: is a transmembrane transporter activity
Child terms with annotated genes: folic acid transmembrane transporter activity (2); sodium-dependent multivitamin transmembrane transporter activity (1); L-ascorbic acid transmembrane transporter activity (1); thiamine transmembrane transporter activity (8); ABC-type vitamin B12 transporter activity (1); riboflavin transmembrane transporter activity (5); dehydroascorbic acid transmembrane transporter activity (4); retinol transmembrane transporter activity (3)
